miR-409-3p (seed AAUGUUG)
Homo sapiens, TargetScanHuman 8.0

Members: hsa-miR-409-3p GAAUGUUGCUCGGUGAACCCCU

Method: default predictions from seed matches in 3' UTRs; a lower score predicts stronger repression

Cumulative weighted context++ score -0.4 or lower (2):
CDK8, POMP

Score from -0.4 to -0.2 (18):
NXPH1 UTP11 LINC01554 MRPL35 PAQR5 MSH6 IFTAP NKX2-4 HOATZ RAB15 LRRN4CL CITED2 TMEM267 LIMS1 EWSR1 REPS1 AP005482.1 RAB10

Score weaker than -0.2, or not scored (296):
ABCA12, ABI2, ACVR2B, ADAMTS5, AFF3, AIFM1, AKIRIN1, ALG6, ALX1, ANGPTL3, ANKFY1, ANKRD13C, ANXA11, AP5M1, AQP4, ARID3A, ATXN3, AZIN1, B3GAT2, BACH2, BAK1, BTAF1, BTBD7, C1QTNF1, CALM1,
CAND1, CAPN5, CCND2, CCNG1, CD96, CDC42EP4, CEP41, CEP72, CFL2, CHSY1, CLINT1, CLK4, CLNK, CLYBL, CMC1, CNTN4, COL4A4, CPNE4, CPT1A, CRACD, CREB1, CREBBP, CRISPLD1, CRTAP, CTNNA2,
CTSO, CWF19L1, CXCL1, CXCL3, DCLRE1B, DCUN1D1, DCUN1D3, DENND2C, DESI2, DLD, DLL4, DONSON, DPF2, DPP6, DRC9, DSE, EGR3, EIF3M, EIF4E, ELF2, ETV1, EXOC5, EXT1, EYA4, EZR,
FAF2, FAM120A, FAM135A, FAM168A, FAM193B, FAM216A, FAM229B, FGB, FGF9, FHL5, FXR1, GAB1, GABBR2, GADD45GIP1, GADL1, GATA2, GHR, GJC1, GLIS1, GMEB1, GMFB, GNAL, GPBP1, GPR61, GPR85,
GPSM2, GRHL3, GRWD1, GTPBP8, H3-3B, HEXIM1, HMGN5, HNRNPK, HNRNPR, HNRNPU, HS3ST3A1, IPO7, IQCJ-SCHIP1, IRF2BP2, ISY1-RAB43, ITGB6, KANSL1, KCMF1, KCNH1, KCTD16, KIAA0087, KLF12, KPNA4, L3MBTL3, LARP1,
LDAF1, LGSN, LHX2, LIN7C, LLPH, LMO4, LNX1, LNX2, LRP6, MAP1A, MAP7, MAPT, MARCHF6, MATR3, MDM4, MED12L, MEGF9, MFF, MFN1, MINDY2, MMD2, MME, MPP7, MSL2, MSRB3,
MTF2, MTMR7, MYCBP, MYLK, MYPN, NAT10, NDFIP1, NDN, NDUFB9, NECAB1, NEXMIF, NFE2L3, NFIX, NMNAT3, NR2F2, NR3C2, NR4A2, NRP2, NSA2, NUDT21, NUFIP2, ODR4, ONECUT2, PALM2AKAP2, PAM,
PANK3, PARD6B, PARP6, PATJ, PCDH17, PCSK7, PDHB, PDHX, PDIK1L, PDK1, PHC3, PIP5K1A, PLA2G12A, PLD5, PLPP3, PLXDC2, PLXNC1, PPM1D, PPP2CA, PRMT6, PSMB5, PTGR3, PTPRG, PYGO1, RAB39A,
RAPGEF4, RBM12, RCN2, RDX, RESF1, RORB, RP11-676J12.7, RPL31, RPRD2, RPS6KA3, RSPO3, RYBP, S1PR1, SALL3, SAMD8, SASH1, SCAI, SCHIP1, SCN11A, SCN1A, SCN3B, SEC62, SEMA4F, SEPHS1, SH3BGRL3,
SKIC3, SLAIN2, SLC22A7, SLC25A16, SLC2A12, SLC38A1, SLC44A1, SLC6A6, SLC8A1, SPIN1, SPRED1, SRI, SRSF10, SS18, ST6GALNAC5, STYX, SUMF1, TANC2, TBL1XR1, TENT4B, TERF2, TGFBR3, THOC2, TIGD6, TM9SF3,
TMED7, TMEM237, TMEM242, TMEM65, TNIK, TNNI1, TNRC6A, TRIM33, TRIM5, TRIM71, TRMU, TSPAN31, TTC28, TTPA, TUSC1, TWIST1, TXLNB, UBE2D2, UBE2N, UBE2W, UBQLN2, UQCC1, VANGL2, VGLL2, VMP1,
WRNIP1, XRN1, YTHDF3, ZBTB20, ZBTB8A, ZC3H12C, ZC3H13, ZC3HAV1, ZDHHC20, ZEB1, ZFAND5, ZFHX4, ZFP28, ZMIZ1, ZNF207, ZNF292, ZNF366, ZNF423, ZNF70, ZNRF3, ZZZ3
